Organism: Homo sapiens
Source: Enrichr library PheWeb 2019
Set type: genes mapped to variants associated with a trait
Resource: http://pheweb.sph.umich.edu/

Genes (14):
- PHF14 (PHD finger protein 14)
- FRG1 (FSHD region gene 1)
- SUGCT (succinyl-CoA:glutarate-CoA transferase)
- TRDN (triadin)
- RGS7BP (regulator of G protein signaling 7 binding protein)
- RBFOX1 (RNA binding fox-1 homolog 1)
- GRIA4 (glutamate ionotropic receptor AMPA type subunit 4)
- RPGRIP1L (RPGRIP1 like)
- ST8SIA4 (ST8 alpha-N-acetyl-neuraminide alpha-2,8-sialyltransferase 4)
- DPPA4 (developmental pluripotency associated 4)
- KRR1 (KRR1 small subunit processome component)
- TBL1XR1 (TBL1X/Y related 1)
- XYLT1 (xylosyltransferase 1)
- RNF111 (ring finger protein 111)

Gene list: Other specified benign mammary dysplasias
